regulation of NK T cell differentiation
Mus musculus, Gene Ontology annotations

Any process that modulates the frequency, rate or extent of natural killer T cell differentiation.

Identifier: GO:0051136
Synonyms: regulation of natural killer T cell differentiation; regulation of natural T cell differentiation; regulation of NK T lymphocyte differentiation; regulation of NK T-cell differentiation; regulation of NK T-lymphocyte differentiation; regulation of NKT cell differentiation
Parent terms: is a regulation of alpha-beta T cell differentiation
Regulates: regulates NK T cell differentiation
Child terms with annotated genes: positive regulation of NK T cell differentiation (5)
Aspect: biological process
Evidence codes: IEA electronic annotation; IMP mutant phenotype

Genes annotated directly (2):
- Prdm1 (PR domain containing 1, with ZNF domain): involved in, IMP PMID:27102484; IEA
- Zfp683 (zinc finger protein 683): involved in, IMP PMID:27102484; IEA

Further genes annotated to more specific terms (5):
Tgfbr2, Ikzf1, Cd1d1, Ap3b1, Ap3d1
